Organism: Escherichia coli K-12
Source: Gene Ontology annotations
Aspect: molecular function
Evidence codes: IBA biological aspect of ancestor; IDA direct assay; IEA electronic annotation

Genes annotated directly (3):
- ruvA (Holliday junction branch migration complex subunit RuvA): enables, IDA PMID:1617728; IEA; IBA
- ruvB (Holliday junction branch migration complex subunit RuvB): enables, IDA PMID:1608954; IDA PMID:1617728; IEA; IBA
- recQ (ATP-dependent DNA helicase RecQ): enables, IBA

Complexes and other annotated entities (1):
- RuvAB Holliday junction DNA helicase complex: enables, IDA PMID:7885479

GO term: four-way junction helicase activity
Unwinding a DNA helix of DNA containing four-way junctions, including Holliday junctions, driven by ATP hydrolysis.
Identifier: GO:0009378
Synonyms: ATP-dependent four-way junction DNA helicase activity; ATP-dependent four-way junction helicase activity
Parent terms: is a DNA helicase activity
